Organism: Homo sapiens
Source: miEAA, GO Annotations indirect mature

microRNAs (182):
hsa-miR-374a-3p hsa-miR-887-5p hsa-miR-654-3p hsa-miR-5003-5p hsa-miR-6130 hsa-miR-4772-3p hsa-miR-4646-5p hsa-miR-6731-5p hsa-miR-548o-3p hsa-miR-7847-3p hsa-miR-30c-2-3p hsa-miR-3689a-3p hsa-miR-148b-3p hsa-miR-6124 hsa-miR-6734-3p hsa-miR-548g-5p hsa-miR-134-3p hsa-miR-5001-3p hsa-miR-203a-3p hsa-miR-15a-5p hsa-miR-4673 hsa-miR-6076 hsa-miR-2276-5p hsa-miR-4773 hsa-miR-24-3p
hsa-miR-5094 hsa-miR-6090 hsa-miR-6728-3p hsa-miR-5591-5p hsa-miR-5683 hsa-miR-10b-5p hsa-miR-335-5p hsa-miR-18a-5p hsa-miR-1273h-5p hsa-miR-26b-5p hsa-miR-147a hsa-miR-1276 hsa-let-7b-5p hsa-miR-6129 hsa-miR-141-5p hsa-miR-4654 hsa-miR-7974 hsa-miR-6511b-3p hsa-miR-449a hsa-miR-215-5p hsa-miR-503-5p hsa-miR-4510 hsa-miR-617 hsa-miR-361-5p hsa-miR-5011-5p
hsa-miR-6735-5p hsa-miR-16-5p hsa-miR-2278 hsa-miR-1827 hsa-miR-6515-5p hsa-miR-6739-5p hsa-miR-4524a-5p hsa-miR-152-3p hsa-miR-6870-3p hsa-miR-505-5p hsa-miR-4442 hsa-miR-449c-5p hsa-miR-510-3p hsa-miR-4474-3p hsa-miR-101-3p hsa-miR-449b-5p hsa-miR-3185 hsa-miR-320a-3p hsa-miR-186-5p hsa-miR-6829-3p hsa-miR-6133 hsa-miR-4300 hsa-miR-6797-5p hsa-miR-6827-5p hsa-miR-4747-5p
hsa-miR-6726-5p hsa-miR-6760-5p hsa-miR-6749-3p hsa-miR-4267 hsa-miR-31-5p hsa-miR-3153 hsa-miR-6778-3p hsa-miR-4524b-5p hsa-miR-4687-3p hsa-miR-4275 hsa-miR-3911 hsa-miR-34a-5p hsa-miR-6846-3p hsa-miR-6847-3p hsa-miR-6836-3p hsa-miR-6837-5p hsa-miR-3133 hsa-miR-99a-5p hsa-miR-497-5p hsa-miR-4793-5p hsa-miR-513c-5p hsa-miR-6077 hsa-miR-6779-5p hsa-miR-4769-5p hsa-miR-4436b-3p
hsa-miR-4648 hsa-miR-492 hsa-miR-7843-5p hsa-miR-6789-3p hsa-miR-6807-3p hsa-miR-644a hsa-miR-6074 hsa-miR-6509-3p hsa-miR-4719 hsa-miR-15b-5p hsa-miR-1323 hsa-miR-6780a-5p hsa-miR-6862-3p hsa-miR-4695-3p hsa-miR-412-3p hsa-miR-34c-5p hsa-miR-6778-5p hsa-miR-3689c hsa-miR-548f-5p hsa-miR-6753-5p hsa-miR-4691-5p hsa-miR-1249-5p hsa-miR-5196-3p hsa-miR-148a-3p hsa-miR-1233-5p
hsa-miR-1285-5p hsa-miR-6505-3p hsa-miR-6499-3p hsa-miR-6879-5p hsa-miR-548p hsa-miR-3689b-3p hsa-miR-4632-5p hsa-miR-34b-5p hsa-miR-4302 hsa-miR-6754-3p hsa-miR-3692-3p hsa-miR-6511a-3p hsa-miR-30c-1-3p hsa-miR-6892-3p hsa-miR-195-5p hsa-miR-375-3p hsa-miR-6784-3p hsa-miR-125b-5p hsa-miR-500a-5p hsa-miR-6788-5p hsa-miR-767-3p hsa-miR-6791-3p hsa-miR-513b-5p hsa-miR-2355-5p hsa-miR-10a-5p
hsa-miR-646 hsa-miR-4469 hsa-miR-204-3p hsa-miR-548x-5p hsa-miR-642a-5p hsa-miR-4668-5p hsa-miR-920 hsa-miR-4685-5p hsa-miR-192-5p hsa-miR-217-5p hsa-miR-199a-5p hsa-miR-6733-5p hsa-miR-2682-5p hsa-miR-514b-5p hsa-miR-7114-5p hsa-miR-30b-3p hsa-miR-5196-5p hsa-miR-4645-5p hsa-miR-8085 hsa-miR-6792-3p hsa-miR-199b-5p hsa-miR-548aj-5p hsa-miR-4709-3p hsa-miR-6797-3p hsa-miR-424-5p
hsa-miR-6838-5p hsa-miR-4436b-5p hsa-miR-4315 hsa-miR-6828-3p hsa-miR-6127 hsa-miR-218-5p hsa-miR-6859-3p

microRNA set: glycosyltransferase activity (GO:0016757)
